Organism: Caenorhabditis elegans
Source: WormBase phenotype annotations

Genes whose perturbation gives this phenotype (186):
- gcy-28: (RNAi) WBPaper00064339
- mlst-8: (RNAi) WBPaper00064339
- teg-4: (RNAi) WBPaper00064339
- eif-3.H: (RNAi) WBPaper00064339
- rbg-2: (RNAi) WBPaper00064339
- otub-2: (RNAi) WBPaper00064339
- tgs-1: (RNAi) WBPaper00064339
- cey-3: (RNAi) WBPaper00064339
- cyc-1: (RNAi) WBPaper00064339
- ept-1: (RNAi) WBPaper00064339
- dhs-4: (RNAi) WBPaper00064339
- spg-7: (RNAi) WBPaper00064339
- nduf-6: (RNAi) WBPaper00064339
- M04F3.4: (RNAi) WBPaper00064339
- tlf-1: (RNAi) WBPaper00064339
- lmn-1: (RNAi) WBPaper00064339
- taf-1: (RNAi) WBPaper00064339
- K06A5.2: (RNAi) WBPaper00003402
- rba-1: (RNAi) WBPaper00064339
- rbpl-1: (RNAi) WBPaper00064339
- cdt-1: (RNAi) WBPaper00064339
- eif-2Bbeta: (RNAi) WBPaper00064339
- atl-1: (RNAi) WBPaper00033066
- ndua-2: (RNAi) WBPaper00064339
- kin-10: (RNAi) WBPaper00064339
- adsl-1: (RNAi) WBPaper00064339
- pbs-2: (RNAi) WBPaper00064339
- vps-4: (RNAi) WBPaper00064339
- Y110A7A.24: (RNAi) WBPaper00064339
- rpb-7: (RNAi) WBPaper00064339
- ndub-10: (RNAi) WBPaper00064339
- tin-44: (RNAi) WBPaper00064339
- ptr-2: (RNAi) WBPaper00064339
- apg-1: (RNAi) WBPaper00064339
- let-49: (RNAi) WBPaper00064339
- snf-1: (RNAi) WBPaper00064339
- eif-3.C: (RNAi) WBPaper00064339
- drsh-1: (RNAi) WBPaper00064339
- rpb-5: (RNAi) WBPaper00064339
- F26E4.14: (RNAi) WBPaper00064339
- ran-4: (RNAi) WBPaper00064339
- gon-2: (RNAi) WBPaper00064339
- mog-7: (RNAi) WBPaper00064339
- bckd-1B: (RNAi) WBPaper00064339
- F30A10.9: (RNAi) WBPaper00064339
- bub-1: (RNAi) WBPaper00064339
- dcp-66: (RNAi) WBPaper00064339
- erp-44.3: (RNAi) WBPaper00064339
- rpl-27: (RNAi) WBPaper00064339
- D2005.3: (RNAi) WBPaper00064339
- chk-1: (RNAi) WBPaper00024206; (RNAi) WBPaper00033066
- drh-3: (RNAi) WBPaper00064339
- mrpl-13: (RNAi) WBPaper00064339
- snpc-4: (RNAi) WBPaper00064339
- prpf-4: (RNAi) WBPaper00064339
- cdc-48.3: (RNAi) WBPaper00064339
- mfap-1: (RNAi) WBPaper00064339
- lpd-3: (RNAi) WBPaper00064339
- mag-1: (RNAi) WBPaper00064339
- ahcy-1: (RNAi) WBPaper00064339
- gsk-3: (RNAi) WBPaper00064339
- bli-4: (RNAi) WBPaper00064339
- tat-5: (RNAi) WBPaper00064339
- ints-1: (RNAi) WBPaper00064339
- gpi-1: (RNAi) WBPaper00064339
- fubl-4: (RNAi) WBPaper00064339
- him-1: (RNAi) WBPaper00064339
- D2030.2 (ATP-dependent Clp protease ATP-binding subunit clpX-like, mitochondrial): (RNAi) WBPaper00064339
- hlh-2: (RNAi) WBPaper00064339
- cdc-7 (non-specific serine/threonine protein kinase): (RNAi) WBPaper00064339
- rab-5: (RNAi) WBPaper00064339
- guk-1: (RNAi) WBPaper00064339
- aspm-1: (RNAi) WBPaper00064339
- Y23H5B.5: (RNAi) WBPaper00064339
- smo-1: (RNAi) WBPaper00064339
- F31C3.6: (RNAi) WBPaper00064339
- vps-20: (RNAi) WBPaper00064339
- Y6B3B.9: (RNAi) WBPaper00064339
- gst-43 (maleylacetoacetate isomerase): (RNAi) WBPaper00064339
- klp-15: (RNAi) WBPaper00064339
- gpap-1: (RNAi) WBPaper00064339
- rpl-4: (RNAi) WBPaper00064339
- chp-1: (RNAi) WBPaper00064339
- hcp-6: (RNAi) WBPaper00064339
- hrpk-1: (RNAi) WBPaper00064339
- rpb-10: (RNAi) WBPaper00064339
- snx-3: (RNAi) WBPaper00064339
- Y71F9B.2: (RNAi) WBPaper00064339
- T25G3.3: (RNAi) WBPaper00064339
- lars-2: (RNAi) WBPaper00064339
- cel-1: (RNAi) WBPaper00005845; (RNAi) WBPaper00064339
- cars-1 (Cysteine--tRNA ligase, cytoplasmic): (RNAi) WBPaper00064339
- mrpl-15: (RNAi) WBPaper00064339
- rpoa-2: (RNAi) WBPaper00064339
- stn-1: (RNAi) WBPaper00064339
- prp-17 (Pre-mRNA-processing factor 17): (RNAi) WBPaper00064339
- cey-2: (RNAi) WBPaper00064339
- prp-4: (RNAi) WBPaper00064339
- cox-4: (RNAi) WBPaper00064339
- npp-12: (RNAi) WBPaper00064339
- rplp-0: (RNAi) WBPaper00064339
- mans-1: (RNAi) WBPaper00064339
- cerk-1: (RNAi) WBPaper00064339
- ubc-12: (RNAi) WBPaper00064339
- klp-16: (RNAi) WBPaper00064339
- mrpl-24: (RNAi) WBPaper00064339
- vha-10: (RNAi) WBPaper00064339
- dxbp-1: (RNAi) WBPaper00064339
- vep-1: (RNAi) WBPaper00064339
- mrpl-47: (RNAi) WBPaper00064339
- dnj-21: (RNAi) WBPaper00064339
- zipt-11: (RNAi) WBPaper00064339
- B0207.6: (RNAi) WBPaper00064339
- csnk-1: (RNAi) WBPaper00064339
- Y48G8AL.13: (RNAi) WBPaper00064339
- F26H9.5: (RNAi) WBPaper00064339
- rps-17: (RNAi) WBPaper00064339
- pole-1: (RNAi) WBPaper00064339
- crn-1: (RNAi) WBPaper00064339
- E03H4.8: (RNAi) WBPaper00064339
- gld-1: (RNAi) WBPaper00064339
- par-6: (RNAi) WBPaper00064339
- wwp-1: (RNAi) WBPaper00064339
- pab-1: (RNAi) WBPaper00064339
- eif-3.E: (RNAi) WBPaper00064339
- fcp-1: (RNAi) WBPaper00064339
- cye-1: (RNAi) WBPaper00064339
- asd-2: (RNAi) WBPaper00064339
- txl-1: (RNAi) WBPaper00064339
- gld-2: (RNAi) WBPaper00064339
- smn-1: (RNAi) WBPaper00064339
- rae-1: (RNAi) WBPaper00064339
- rpl-23A.2: (RNAi) WBPaper00064339
- lin-53 (putative histone-binding protein lin-53): (RNAi) WBPaper00064339
- pop-1 (Protein pop-1): (RNAi) WBPaper00064339
- pfd-6 (putative prefoldin subunit 6): (RNAi) WBPaper00064339
- uba-2: (RNAi) WBPaper00064339
- tyms-1: (RNAi) WBPaper00064339
- ned-8: (RNAi) WBPaper00064339
- mrpl-19: (RNAi) WBPaper00064339
- let-526: (RNAi) WBPaper00064339
- C48B6.2: (RNAi) WBPaper00064339
- mus-101: (RNAi) WBPaper00064339
- pri-2: (RNAi) WBPaper00064339
- prp-31 (U4/U6 small nuclear ribonucleoprotein Prp31): (RNAi) WBPaper00064339
- elpc-1: (RNAi) WBPaper00064339
- rab-10: (RNAi) WBPaper00064339
- taf-4: (RNAi) WBPaper00064339
- smg-2: (RNAi) WBPaper00064339
- rpl-30: (RNAi) WBPaper00064339
- idha-1: (RNAi) WBPaper00064339
- C30F12.2: (RNAi) WBPaper00064339
- cdk-9: (RNAi) WBPaper00064339
- cox-5B: (RNAi) WBPaper00064339
- vps-28: (RNAi) WBPaper00064339
- ints-4: (RNAi) WBPaper00064339
- sur-6: (RNAi) WBPaper00064339
- psf-2: (RNAi) WBPaper00064339
- wrn-1: (RNAi) WBPaper00024206
- ears-1: (RNAi) WBPaper00064339
- nobh-1 (RNA-binding protein NOB1): (RNAi) WBPaper00064339
- cdc-25.1: (RNAi) WBPaper00003402; (RNAi) WBPaper00064339
- cyb-3: (RNAi) WBPaper00040620
- hmp-2: (RNAi) WBPaper00064339
- nfs-1: (RNAi) WBPaper00064339
- fdps-1: (RNAi) WBPaper00064339
- tads-1: (RNAi) WBPaper00064339
- cdc-5L: (RNAi) WBPaper00064339
- F33D11.10: (RNAi) WBPaper00064339
- smg-1: (RNAi) WBPaper00064339
- dut-1: (RNAi) WBPaper00064339
- hpo-11: (RNAi) WBPaper00064339
- nol-14: (RNAi) WBPaper00064339
- syf-1: (RNAi) WBPaper00064339
- chaf-2: (RNAi) WBPaper00064339
- Y47D9A.1: (RNAi) WBPaper00064339
- cir-1: (RNAi) WBPaper00064339
- npp-2: (RNAi) WBPaper00064339
- nkb-1: (RNAi) WBPaper00064339
- nduf-7: (RNAi) WBPaper00064339
- exos-3: (RNAi) WBPaper00064339
- pabp-2: (RNAi) WBPaper00064339
- imb-1: (RNAi) WBPaper00064339
- spt-16: (RNAi) WBPaper00064339
- mex-3: (RNAi) WBPaper00064339
- ndub-7: (RNAi) WBPaper00064339

Further genes annotated to more specific terms (136):
- aatf-1 (Protein BFR2)
- afd-1 (Afadin;FHA domain-containing protein;PDZ domain-containing protein)
- aho-3 (Alpha/beta hydrolase domain-containing protein aho-3)
- air-1 (Aurora kinase)
- apn-1 (Apurinic-apyrimidinic endonuclease)
- arl-8 (ADP-ribosylation factor-like protein 8B)
- atad-3 (ATPase family AAA domain-containing protein 3)
- B0261.5 (uncharacterized protein)
- B0261.6 (DUF4015 domain-containing protein;DUF4968 domain-containing protein)
- bub-3 (Mitotic checkpoint protein bub-3)
- C53H9.2 (Large subunit GTPase 1 homolog)
- ccpp-1 (Cytosolic carboxypeptidase 1)
- cdk-1 (Cyclin-dependent kinase 1)
- chd-7 (Chromodomain and Helicase Domain protein)
- ciao-1 (putative cytosolic iron-sulfur protein assembly protein CIAO1 homolog)
- cin-4 (DNA topoisomerase-like protein cin-4)
- cyp-31A2 (CYtochrome P450 family)
- daf-25 (Dauer abnormal formation protein 25)
- did-2 (Charged multivesicular body protein 1b)
- div-1 (DNA polymerase alpha subunit B)
- dli-1 (Dynein light intermediate chain)
- dyrb-1 (Dynein light chain roadblock)
- eif-4A3 (RNA helicase)
- eif-6 (Eukaryotic translation initiation factor 6)
- F25H2.12 (Methyltransferase domain-containing protein)
- F25H2.14 (ncRNA)
- gpc-2 (G protein gamma domain-containing protein)
- gpr-1 (G-protein regulator 1)
- gpr-2 (G-protein regulator 2)
- hcp-1 (HoloCentric chromosome binding Protein)
- hcp-2 (HoloCentric chromosome binding Protein)
- hel-1 (Spliceosome RNA helicase DDX39B homolog)
- hgo-1 (Homogentisate 1,2-dioxygenase)
- hmbx-1 (Homeobox-containing protein 1)
- hrpr-1 (RRM domain-containing protein)
- hsf-1 (Heat shock transcription factor hsf-1)
- iars-2 (isoleucine--tRNA ligase)
- ify-1 (Securin-like protein)
- ima-2 (Importin subunit alpha-2)
- jmjc-1 (Bifunctional lysine-specific demethylase and histidyl-hydroxylase NO66)
- K07C11.11 (ncRNA)
- K10C3.4 (Transmembrane protein 98)
- klp-7 (Kinesin-like protein)
- lbp-6 (Fatty acid-binding protein homolog 6)
- let-355 (RNA helicase)
- let-363 (Target of rapamycin homolog)
- let-99 (Protein let-99)
- lig-1 (DNA ligase 1)
- lin-5 (Spindle apparatus protein lin-5)
- lrr-1 (PIF1/LRR1 pleckstrin homology domain-containing protein)
- lsm-6 (U6 snRNA-associated Sm-like protein LSm6)
- maco-1 (Macoilin)
- math-33 (Ubiquitin carboxyl-terminal hydrolase 7)
- mcm-3 (DNA replication licensing factor MCM3)
- mcm-5 (DNA replication licensing factor mcm-5)
- mcm-6 (DNA replication licensing factor mcm-6)
- mcm-7 (DNA replication licensing factor MCM7)
- mdt-18 (Mediator of RNA polymerase II transcription subunit 18)
- mei-1 (Meiotic spindle formation protein mei-1)
- mel-28 (Protein mel-28)
- memi-3 (MEiosis-to-MItosis transition associated)
- mesp-1 (MEiotic SPindle)
- mex-6 (Zinc finger protein mex-6)
- mpk-1 (Mitogen-activated protein kinase mpk-1)
- msh-6 (DNA mismatch repair protein)
- ncbp-2 (Nuclear cap-binding protein subunit 2)
- ndua-13 (NADH dehydrogenase)
- ndx-7 (Putative nudix hydrolase 7)
- ngp-1 (Nucleolar GTP-binding protein 2)
- npl-4.1 (Nuclear protein localization protein 4 homolog 1)
- npl-4.2 (Nuclear protein localization protein 4 homolog 2)
- npp-1 (Nucleoporin Nup54 alpha-helical domain-containing protein)
- nrd-1 (CID domain-containing protein)
- nsun-1 (26S rRNA (cytosine-C(5))-methyltransferase nsun-1)
- nud-1 (Nuclear migration protein nudC)
- par-1 (Serine/threonine-protein kinase par-1)
- par-2 (RING-type domain-containing protein)
- par-3 (PDZ domain-containing protein;Partitioning defective protein 3)
- par-4 (Serine/threonine-protein kinase par-4)
- par-5 (14-3-3 domain-containing protein;14-3-3-like protein 1)
- pcn-1 (Proliferating cell nuclear antigen)
- pif-1 (ATP-dependent DNA helicase;ATP-dependent DNA helicase PIF1)
- plk-1 (Serine/threonine-protein kinase plk-1)
- pold-1 (DNA polymerase delta catalytic subunit)
- ppfr-2 (Protein Phosphatase Four Regulatory subunit)
- pri-1 (DNA primase small subunit)
- puf-3 (PUM-HD domain-containing protein)
- pygl-1 (Alpha-1,4 glucan phosphorylase)
- rab-8 (Ras-related protein Rab-8A)
- rack-1 (Small ribosomal subunit protein RACK1)
- ran-1 (GTP-binding nuclear protein ran-1)
- ran-3 (Regulator of chromosome condensation)
- rfc-1 (Replication factor C subunit 1)
- rfc-3 (Replication factor C subunit 3)
- rfc-4 (Replication factor C subunit 4)
- rnr-1 (Ribonucleoside-diphosphate reductase large subunit)
- rnr-2 (Ribonucleoside-diphosphate reductase small chain)
- rpa-1 (putative replication factor A 73 kDa subunit)
- rpb-11 (putative DNA-directed RNA polymerase II subunit RPB11)
- rpl-31 (Large ribosomal subunit protein eL31)
- rpn-3 (26S proteasome non-ATPase regulatory subunit 3)
- rsa-1 (Serine/threonine-protein phosphatase 2A regulatory subunit rsa-1)
- san-1 (BUB1 N-terminal domain-containing protein)
- sas-6 (Spindle assembly abnormal protein 6)
- sds-22 (Protein phosphatase 1 regulatory subunit SDS22 homolog)
- sec-12 (WD_REPEATS_REGION domain-containing protein)
- serr-1 (Serine racemase)
- sgo-1 (Shugoshin)
- skr-1 (Skp1-related protein)
- skr-2 (Skp1-related protein)
- sld-2 (Ribosome biogenesis protein NOP53)
- smc-4 (Structural maintenance of chromosomes protein 4)
- spcs-1 (Signal peptidase complex subunit 1)
- suco-1 (SUN domain-containing protein)
- sut-6 (FHA domain-containing protein)
- swsn-9 (Bromo domain-containing protein)
- T04A8.7 (1,4-alpha-glucan branching enzyme)
- T22C1.1 (UBR-type domain-containing protein)
- T23G11.4 (Hepatocellular carcinoma-associated antigen 59)
- T23H2.3 (Transcription termination factor 2)
- T24C4.5 (DNA primase)
- taf-5 (Transcription initiation factor TFIID subunit 5)
- tct-1 (Translationally-controlled tumor protein homolog)
- thoc-3 (WD_REPEATS_REGION domain-containing protein)
- tmed-3 (GOLD domain-containing protein)
- top-2 (DNA topoisomerase 2 top-2)
- uba-1 (E1 ubiquitin-activating enzyme)
- ubc-25 (Ubiquitin-conjugating enzyme E2 25)
- unc-37 (Transcription factor unc-37)
- usp-5 (Ubiquitin carboxyl-terminal hydrolase)
- W07E6.5 (G_PROTEIN_RECEP_F2_4 domain-containing protein)
- Y105E8A.14 (E3 ubiquitin-protein ligase)
- Y34D9A.7 (PSP domain-containing protein;PSP proline-rich domain-containing protein)
- ZK1127.5 (putative RNA 3'-terminal phosphate cyclase-like protein)
- zyg-1 (putative serine/threonine-protein kinase zyg-1)
- zyg-11 (Early embryogenesis protein zyg-11)

Phenotype: cell cycle timing defective early emb
Cell cycle timing is abnormal during the first four cell divisions.
Identifier: WBPhenotype:0001115
Parent terms: is a cell cycle defective early emb
Child terms with annotated genes: absolute cell cycle timing defective early emb (50); relative cell cycle timing defective early emb (160)
